Organism: Caenorhabditis elegans
Source: Alliance of Genome Resources disease annotations
Evidence codes: IEA electronic annotation

Associated genes (8):
- srp-8 (Serpin domain-containing protein): implicated via orthology, IEA based on SERPINE1 (Hsa)
- ZK697.8 (putative 5-hydroxyisourate hydrolase ZK697.8): implicated via orthology, IEA based on TTR (Hsa)
- got-1.2 (Aspartate aminotransferase, cytoplasmic): implicated via orthology, IEA based on GOT1 (Hsa)
- itm-2 (Integral membrane protein 2): implicated via orthology, IEA based on ITM2B (Hsa)
- R09H10.3 (putative 5-hydroxyisourate hydrolase R09H10.3): implicated via orthology, IEA based on TTR (Hsa)
- srp-2 (Serpin domain-containing protein): implicated via orthology, IEA based on SERPINE1 (Hsa)
- apl-1 (Amyloid-beta-like protein): implicated via orthology, IEA based on APP (Hsa)
- htt-1 (HunTingTin gene family member;Serine/threonine-protein kinase TOR): implicated via orthology, IEA based on HTT (Hsa)

Further genes annotated to more specific terms (9):
cpi-1, nep-2, K08B4.7, F26E4.7, pola-1, gsnl-1, zmp-5, zmp-6, cpi-2

Disease: amyloidosis
A disease of metabolism that is characterized by extracellular tissue deposition of mis-folded amyloid fibrils built up by twisted protofilaments, deposited in the spaces between the cells of vital organs, causing disruption of organ tissue structure and function. These deposits may result in a wide range of clinical manifestations depending upon their type, location, and the amount of deposition.
Identifier: DOID:9120
Synonyms: amyloid disease; amyloidoses
Parent terms: is a Proteostasis Deficiencies
Child terms with annotated genes: immunoglobulin light chain amyloidosis (2); Familial Amyloidosis (10); Amyloid Neuropathies (4); amyloidoma (2); cerebral amyloid angiopathy (6)
